Organism: Homo sapiens
Source: miEAA, NPInter mature

microRNAs (4):
- hsa-miR-216a-3p
- hsa-miR-144-3p
- hsa-miR-613
- hsa-miR-3681-3p

microRNA set: NONHSAG017197
